# RNA metabolic process

Organism: Caenorhabditis elegans
Source: Gene Ontology annotations
Aspect: biological process
Further genes annotated only to more specific terms: 997
Evidence codes: IEA electronic annotation; ISS sequence or structural similarity

The cellular chemical reactions and pathways involving RNA, ribonucleic acid, one of the two main type of nucleic acid, consisting of a long, unbranched macromolecule formed from ribonucleotides joined in 3',5'-phosphodiester linkage.

Genes annotated directly (3):
- cdd-1 (Cytidine deaminase): involved in, ISS PMID:12071843
- glh-1 (ATP-dependent RNA helicase glh-1): involved in, ISS PMID:8943022
- glh-2 (ATP-dependent RNA helicase glh-2): involved in, ISS PMID:8943022

Genes annotated directly: involved in, IEA (7):
C08B6.8 crn-3 gld-4 ncbp-1 rnh-2 srrt-1 swd-2.2

Identifier: GO:0016070
Synonyms: RNA metabolism
Parent terms: is a nucleic acid metabolic process
Child terms with annotated genes: mitochondrial RNA metabolic process (22); tRNA metabolic process (139); RNA catabolic process (131); RNA modification (99); miRNA metabolic process (4); mRNA metabolic process (318); rRNA metabolic process (167); snRNA metabolic process (36); sno(s)RNA metabolic process (8); RNA biosynthetic process (861); 21U-RNA metabolic process (6); antisense RNA metabolic process (1); RNA decapping (18)
